Transcription factor: RHOXF1 (Rhox homeobox family member 1)
Species: Homo sapiens
Database: ChEA3 tissue library, osteoblast
Content: genes co-expressed with the factor in samples of this tissue

Co-expressed genes (300):
CILP2, PDGFD, CTD-3107M8.2, OCA2, LAMA2, SCARA5, TSPAN8, STEAP4, FOXO1, SLPI, RP11-293D9.2, RXFP2, FMO1, ALDH1A2, CIDEC, ANGPTL7, RP11-535I24.2, EXTL2P1, RP11-430A19.2, NEBL, CYP4F27P, MMP7, TMEM196, VSNL1, ACKR1,
SCUBE2, NCBP2L, SSTR5, CADM3, CPM, AC226119.4, RP11-18M17.1, RARRES2P2, AC066615.1, OR7E87P, TAS2R2, CLEC3B, CILP, VDAC1P5, PPP1R1C, OR10AB1P, CHRDL2, PCDHB5, RP11-475C16.1, CCND3P1, TSHR, MFAP4, SERPINF1, MMP13, CTXN3,
IMPA2, SLCO6A1, RPS23P2, MTND5P32, AC006335.2, RP11-529I21.2, TIMP4, RERG, HS3ST4, KRT223P, HAND2, RP11-241I20.4, RPL6P25, DSC3, RPS7P8, CCL13, ADRA2A, CDH20, DNASE2B, AC007560.1, FMO4, PDGFRL, ANGPT1, CORIN, MRO,
HR, KCNE3, FMO2, CACNB2, SLC16A12, ELANE, APOC4-APOC2, MRPS21P3, CDRT15P14, SESN1, FKBP5, FABP4, MKX, PTX3, RP11-12M9.3, SNX18P27, C4B, RP11-153M7.1, NEFL, RP11-566F5.1, RAD51AP2, CCDC170, DAP3P1, CPEB3, HOXA13,
ST13P12, GRM4, THBS4, NR2F1, TMEM240, STON1, ZNF402P, HINT1P1, CNTN3, C11orf86, CLEC14A, RBM46, ROR2, SEMA3E, RP11-90H3.1, CDKN1C, RP11-483K5.2, RASL10B, PPIAP25, KCNK1, CYP4F62P, CST3, MYL3, OFD1P2Y, C15orf61,
SLC7A10, TPM3P8, OR5P4P, VN1R5, COL9A3, SCX, INSRR, ARHGAP6, SLC2A9, CMTM8, PRAC1, RP11-350D17.3, AC008155.2, PCDHGB6, CCDC85A, METTL21C, CCDC192, DSC2, EFHB, CERS6, MME, RP11-467L19.8, THRB, LRRTM3, ZDHHC3,
ANGPTL2, WASF3, Z83313.1, SLC44A1, HNRNPA1P30, FSTL5, RP3-435K13.1, NPHP3-ACAD11, TNFRSF1A, KDR, TXNIP, IL1R2, IL3RA, ZCCHC24, AKR1C2, RP4-791C19.1, AKR1C8, HMGB1P11, GCLC, RP11-356C4.6, RP11-211G3.2, STIM1, SCRG1, COL21A1, ATP8B4,
RP11-159H20.3, C6, LINGO1, CA8, SAMD5, SVEP1, MAP1LC3C, CTDSPL, ABCB11, PDZD2, PILRA, CFH, COL8A1, GAGE10, AKR1C3, DENND10P1, TLE6, PLD3, CRP, MAP2K5, CTD-2550O8.5, RP1-308E4.1, SCNN1A, U82695.5, CFHR1,
TSC22D3, ATP4B, GS1-124K5.9, KLRC4-KLRK1, MDGA2, CASP5, BUD13P1, GSTO3P, CSRNP3, AGTR1, PTGFR, NSMF, RNF130, TOB1, PCOLCE, ADAMTSL2, GLI3, CTC-490E21.12, HOXD11, ART1, MXD4, INSL5, AC255093.1, RP11-810P12.1, GPM6B,
GCOM1, RPL5P22, RBMXP4, ABCA8, DUSP23, AK2P2, RP11-540D14.8, NRBF2P2, RP3-514P16.1, GPX3, TSPAN11, OPN3, TRIL, SGCE, FAIM2, EEF2K, SOX13, FAR2P1, C4B_2, PGBD4P3, TTC41P, KAZALD1, SYN2, ADARB1, IL20RB,
EPHB3, MAP2K6, TP53I11, TEX2, FAAHP1, PTGER2, PDCD4, TLE2, RP11-1H15.1, ELOVL3, CYTL1, HSPA2, PCDHGA3, GAS1, HOXA11, PNMA8B, KIZ, AC005822.1, OMD, CPZ, LRRC8D, KLF2P1, EPHX1, STMN2, RP11-130L8.3,
ASS1, LGR5, DRD4, CDIPT, CCL25, ZHX3, SULT1E1, FOXO3, NXPE2P1, RP11-934B9.3, CHI3L1, CAT, GPR88, PCBP3, THRAP3P1, PROX2, ERICH3, ADAM5, TMEM204, RPL3P9, MORF4L1P5, PAPLN, CDC42EP5, CTD-2313J17.3, RP11-451M19.2
